GO term: response to epidermal growth factor
Species: Xenopus laevis
Database: Gene Ontology annotations
Description: Any process that results in a change in state or activity of a cell or an organism (in terms of movement, secretion, enzyme production, gene expression, etc.) as a result of an epidermal growth factor stimulus.
Identifier: GO:0070849
Synonyms: response to EGF stimulus; response to epidermal growth factor stimulus
Parent terms: is a response to growth factor
Child terms with annotated genes: cellular response to epidermal growth factor stimulus (9)
Aspect: biological process
Evidence codes: ISS sequence or structural similarity

Genes annotated directly (1):
- tpr.S (translocated promoter region, nuclear basket protein S homeolog): acts upstream of or within, ISS

Further genes annotated to more specific terms (9):
- zfp36l2.L (ZFP36 ring finger protein-like 2 L homeolog)
- zfp36l2.S (ZFP36 ring finger protein-like 2 S homeolog)
- syap1.S (synapse associated protein 1 S homeolog)
- pde8a.S (phosphodiesterase 8A S homeolog)
- garem1.S (GRB2 associated regulator of MAPK1 subtype 1 S homeolog)
- akt1.S (AKT serine/threonine kinase 1 S homeolog)
- dusp3.L (dual specificity phosphatase 3 L homeolog)
- pde8a.L (phosphodiesterase 8A L homeolog)
- syap1.L (synapse associated protein 1 L homeolog)
